hsa-miR-4797-3p
Homo sapiens, Harmonizome dataset TargetScan Predicted Conserved microRNA Targets

Link: http://www.targetscan.org/cgi-bin/targetscan/vert_70/targetscan.cgi?mirg=hsa-miR-4797-3p
Set type: microRNA
Association: target gene-microRNA associations predicted using conserved miRNA seed sequences
Measurement: association by computational motif search

Genes (204):
BOD1L1, PHAX, IGSF1, TTC17, GALK2, LPAR4, PODXL, TULP4, CUL5, GLG1, TBC1D32, SSH3, WNT10B, NOLC1, MYLIP, MIPOL1, APPL2, PBX3, PLPPR5, CLNS1A, HOXD4, LYST, MYO5A, UBE2W, CLMN,
CACNA1I, LRRC2, ARL15, SOCS6, MTSS1, VPS13D, UBE2E2, CALU, MYNN, PNRC1, MATN3, CYRIB, PKD2, NAA25, TRAK2, RAPGEF6, NCAM1, OPALIN, CPEB3, SLITRK6, ALG6, ZSCAN25, MSI1, MAPRE1, MYCBP2,
FOXN3, MEX3B, NECTIN1, KPNA1, SRSF6, PLCB1, SMARCA5, FBXL14, SETD7, POPDC1, PKD1L1-AS1, IL10, CDKN1B, ADCY1, FOXO3, FLRT3, DDX21, NEK4, PXN, CNOT2, COLQ, KPNA4, PAK2, DAZAP1, RBM47,
ST8SIA4, HOXA5, ONECUT2, NCK1, GPRIN3, FZD5, SNN, CCDC71L, NFAT5, ATP2B4, CALM3, CBLL1, CDV3, WWC1, KALRN, TFAM, PRKAR2B, EIF5, SLC7A5, CDC27, SEC61A1, PTPRG, DLST, ADARB1, CZIB,
ARHGEF18, TET2, EGR1, TRAPPC8, DCUN1D3, TNRC6B, SETD6, CLCN5, ZMYND11, DCP1A, KCNK3, SLC30A8, PARS2, DENR, KIAA1671, KATNBL1, ITGAV, ARHGAP26, ITPR2, AHDC1, TGFBR1, WDR82, CDH12, FZD1, ZFHX2,
ARFIP2, TOX4, TENM2, CALCR, FOXO1, MOB3B, NFIX, EGR3, NSD2, UCK1, RIOX2, PPP6R1, SELENOI, PHIP, SHISA9, ENTPD1, CPD, EYA1, DMPK, TFAP2B, VAPA, ELAVL2, SSX4, SSX4B, GLI3,
MFAP3L, SPPL3, PEX13, WAPL, CPEB4, INO80, TFRC, WSB2, FAM131B, SCRT1, PPP1R12A, SLC12A6, CRTAP, PRPF40A, PTPRE, VGLL4, HYCC2, ARHGEF12, INTS6, YOD1, SLC7A14, DDHD1, LRFN1, SAMTOR, HAUS6,
RPS6KA6, LCOR, DYRK1A, CREB1, ZNF148, SP6, CLYBL, LOX, ARK2C, MTMR6, GFPT1, SP1, SYNJ2BP, CNP, SOCS4, PURA, VASH1, TMEM127, ILDR2, PRDM16, STX17, SCAI, WWTR1, DBT, ABL2,
HIF1AN, ERC1, PLAG1, NFIB
